microRNA set: GO0006309 apoptotic dna fragmentation
Species: Homo sapiens
Database: miEAA, miRWalk GO mature

microRNAs (92):
hsa-let-7a-5p, hsa-let-7b-5p, hsa-let-7c, hsa-let-7c-5p, hsa-let-7e-5p, hsa-let-7f-5p, hsa-let-7g-5p, hsa-miR-1-3p, hsa-miR-100-5p, hsa-miR-103a-3p, hsa-miR-10b-5p, hsa-miR-122-5p, hsa-miR-1229-3p, hsa-miR-1236-3p, hsa-miR-124-3p, hsa-miR-125b-5p, hsa-miR-128-3p, hsa-miR-1296-5p, hsa-miR-135a-5p, hsa-miR-138-5p, hsa-miR-141-3p, hsa-miR-145-5p, hsa-miR-148a-3p, hsa-miR-148b-3p, hsa-miR-149-5p,
hsa-miR-151a-3p, hsa-miR-155-5p, hsa-miR-15b-5p, hsa-miR-16-5p, hsa-miR-17-5p, hsa-miR-181a-5p, hsa-miR-181b-5p, hsa-miR-181d-5p, hsa-miR-186-5p, hsa-miR-18a-3p, hsa-miR-192-5p, hsa-miR-193b-3p, hsa-miR-196a-5p, hsa-miR-197-3p, hsa-miR-20a-5p, hsa-miR-21-5p, hsa-miR-215-5p, hsa-miR-22-3p, hsa-miR-221-3p, hsa-miR-222-3p, hsa-miR-24-3p, hsa-miR-26a-5p, hsa-miR-26b-5p, hsa-miR-296-3p, hsa-miR-296-5p,
hsa-miR-29a-3p, hsa-miR-29b-3p, hsa-miR-29c-3p, hsa-miR-30a-5p, hsa-miR-30c-5p, hsa-miR-30d-5p, hsa-miR-320a-3p, hsa-miR-320b, hsa-miR-320c, hsa-miR-328-3p, hsa-miR-335-5p, hsa-miR-339-5p, hsa-miR-33a-5p, hsa-miR-34a-5p, hsa-miR-34b-3p, hsa-miR-34b-5p, hsa-miR-34c-5p, hsa-miR-361-5p, hsa-miR-365a-3p, hsa-miR-374a-5p, hsa-miR-375-3p, hsa-miR-377-3p, hsa-miR-378a-3p, hsa-miR-421, hsa-miR-423-3p,
hsa-miR-423-5p, hsa-miR-429, hsa-miR-449c-5p, hsa-miR-451a, hsa-miR-455-3p, hsa-miR-484, hsa-miR-504-5p, hsa-miR-615-3p, hsa-miR-652-3p, hsa-miR-7-5p, hsa-miR-744-5p, hsa-miR-766-3p, hsa-miR-877-3p, hsa-miR-92a-3p, hsa-miR-93-3p, hsa-miR-93-5p, hsa-miR-98-5p
